Organism: Homo sapiens
Source: Enrichr library Virus-Host PPI P-HIPSTer 2020
Set type: human proteins that interact, or are predicted to interact, with a virus or viral protein
Resource: http://phipster.org/

Genes (22):
YWHAZ NPM1 SRC MDM2 ATM CD8A VCP TK1 SFN GRB2 TAP2 YWHAE TERF2 BRCA1 YWHAB TERF1 STAT3 YWHAG YWHAQ YWHAH VCAM1 ELAVL1

Gene list: Human papillomavirus type 83 replication protein (gene: E1)
